Organism: Homo sapiens
Source: Probes & Drugs

Targets (9):
- AR (androgen receptor): agonist; biochemical pActivity 9.3; cellular pActivity 8.56
- CYP19A1 (cytochrome P450 family 19 subfamily A member 1): biochemical pActivity 6.24
- CYP3A4 (cytochrome P450 family 3 subfamily A member 4): biochemical pActivity 4.8
- GPBAR1 (G protein-coupled bile acid receptor 1): cellular pActivity 5.35
- NR3C1 (nuclear receptor subfamily 3 group C member 1): biochemical pActivity 6.06
- NR3C2 (nuclear receptor subfamily 3 group C member 2): biochemical pActivity 6.44; cellular pActivity 8.91
- PGR (progesterone receptor): biochemical pActivity 5.14
- SERPINA6 (serpin family A member 6): biochemical pActivity 5.92
- SHBG (sex hormone binding globulin): biochemical pActivity 9.08

Compound: STANOLONE
